Gene set: hepatobiliary disease
Species: Homo sapiens
Database: Harmonizome dataset DISEASES Curated Gene-Disease Association Evidence Scores
Description: A gastrointestinal system disease that is located_in the liver and/or biliary tract. (Human Disease Ontology, DOID_3118)
Set type: disease
Association: gene-disease associations by integrating evidence from manual literature curation
Measurement: association by literature curation

Genes (12):
AKR1D1, ATP8B1, HSD3B7, CYP7B1, ABCB4, ABCB11, JAG1, PRNP, NOTCH2, ATP7B, SLC25A13, AMACR
